Organism: Homo sapiens
Source: Enrichr library Jensen DISEASES
Set type: genes associated with a disease
Resource: http://diseases.jensenlab.org/

Genes (14):
- PRXL2A (peroxiredoxin like 2A)
- HSA-MIR-302C-5P
- UTP3 (UTP3 small subunit processome component)
- GGT1 (gamma-glutamyltransferase 1)
- U2
- LIX1 (limb and CNS expressed 1)
- CTRB1 (chymotrypsinogen B1)
- PNLIPRP1 (pancreatic lipase related protein 1)
- GRAP (GRB2 related adaptor protein)
- CTSC (cathepsin C)
- GGT2P (gamma-glutamyltransferase 2, pseudogene)
- HSA-MIR-222-5P
- ELOVL6 (ELOVL fatty acid elongase 6)
- HSA-MIR-145-3P

Gene list: Choledocholithiasis
